Abnormal Acrosome Morphology MP:0008898
Mus musculus, Enrichr library MGI Mammalian Phenotype Level 4 2024

Set type: genes associated with a phenotype
Resource: http://www.informatics.jax.org/

Genes (53):
- FAM209A
- Rxrb (retinoid X receptor beta)
- Tssk3 (testis-specific serine kinase 3)
- Hipk4 (homeodomain interacting protein kinase 4)
- Gopc (golgi associated PDZ and coiled-coil motif containing)
- Adad2 (adenosine deaminase domain containing 2)
- Mkrn2 (makorin, ring finger protein, 2)
- Pafah1b1 (platelet-activating factor acetylhydrolase, isoform 1b, subunit 1)
- Oca2 (oculocutaneous albinism II)
- Fbxo24 (F-box protein 24)
- Spast (spastin)
- Dpy19l2 (dpy-19 like 2)
- Gorasp2 (golgi reassembly stacking protein 2)
- Cfap119 (cilia and flagella associated protein 119)
- Cfap69 (cilia and flagella associated protein 69)
- Ccdc28a (coiled-coil domain containing 28A)
- Fhl5 (four and a half LIM domains 5)
- Spag4 (sperm associated antigen 4)
- Ehd1 (EH-domain containing 1)
- Csnk2a2 (casein kinase 2, alpha prime polypeptide)
- Dcaf17 (DDB1 and CUL4 associated factor 17)
- Pick1 (protein interacting with C kinase 1)
- Pla2g3 (phospholipase A2, group III)
- Pfn4 (profilin family, member 4)
- Adgb (androglobin)
- Gmcl1 (germ cell-less, spermatogenesis associated 1)
- Ube2j1 (ubiquitin-conjugating enzyme E2J 1)
- Ggnbp1 (gametogenetin binding protein 1)
- Galntl5 (UDP-N-acetyl-alpha-D-galactosamine:polypeptide N-acetylgalactosaminyltransferase-like 5)
- Best1 (bestrophin 1)
- Tdrd5 (tudor domain containing 5)
- Ggnbp2 (gametogenetin binding protein 2)
- Ccdc42 (coiled-coil domain containing 42)
- Brd7 (bromodomain containing 7)
- Kmt2e (lysine (K)-specific methyltransferase 2E)
- Zfp628 (zinc finger protein 628)
- Aurkc (aurora kinase C)
- Acrbp (proacrosin binding protein)
- Lrguk (leucine-rich repeats and guanylate kinase domain containing)
- Tnp2 (transition protein 2)
- Nectin2 (nectin cell adhesion molecule 2)
- Arl2bp (ADP-ribosylation factor-like 2 binding protein)
- Osbp2 (oxysterol binding protein 2)
- Septin12 (septin 12)
- Rfx2 (regulatory factor X, 2 (influences HLA class II expression))
- AU040320 (expressed sequence AU040320)
- Hadh (hydroxyacyl-Coenzyme A dehydrogenase)
- Dlec1 (deleted in lung and esophageal cancer 1)
- Prnd (prion like protein doppel)
- Cfap65 (cilia and flagella associated protein 65)
- Smap2 (small ArfGAP 2)
- Poc1b (POC1 centriolar protein B)
- Tbpl1 (TATA box binding protein-like 1)
